Organism: Homo sapiens
Source: MSigDB C2, Enrichment Map gene sets

Genes (11):
ACTB, ARID1A, GTF2A1, NF1, NR3C1, SMARCA4, SMARCC1, SMARCC2, SMARCD1, SMARCE1, TBP

Pathway: BIOCARTA_HSWI_SNF_PATHWAY
